GO term: lipid binding
Species: Mus musculus
Database: Gene Ontology annotations
Description: Binding to a lipid.
Identifier: GO:0008289
Parent terms: is a binding
Child terms with annotated genes: lipopolysaccharide binding (48); steroid binding (116); fatty acid binding (59); phospholipid binding (443); triglyceride binding (4); isoprenoid binding (43); diacylglycerol binding (14); lipid antigen binding (2); sphingolipid binding (30); glycolipid binding (34); lipopeptide binding (5); fatty acid derivative binding (22)
Aspect: molecular function
Further genes annotated only to more specific terms: 645
Evidence codes: EXP inferred from experiment; IBA biological aspect of ancestor; IDA direct assay; IEA electronic annotation; IMP mutant phenotype; ISO sequence orthology; ISS sequence or structural similarity

Genes annotated directly (32):
- Apold1 (apolipoprotein L domain containing 1): enables, IEA; IBA
- Prkca (protein kinase C, alpha): enables, EXP PMID:23762412
- Sprr2a1 (small proline-rich protein 2A1): enables, ISS
- Apol6 (apolipoprotein L 6): enables, IEA; IBA
- Pitpna (phosphatidylinositol transfer protein, alpha): enables, ISO; ISS PMID:11980708
- Pcyt1a (phosphate cytidylyltransferase 1, choline, alpha isoform): enables, ISO; IEA
- Tex2 (testis expressed gene 2): enables, IEA; IBA
- Ppara (peroxisome proliferator activated receptor alpha): enables, IDA PMID:12955147; IEA; ISO
- Cplx1 (complexin 1): enables, EXP (has input ChEBI:78018; has input ChEBI:52360; has input ChEBI:60285; has input ChEBI:60568) PMID:35777466
- Ybx2 (Y box protein 2): enables, IDA PMID:15665108
- Faah (fatty acid amide hydrolase): enables, ISO; IEA
- Pacsin2 (protein kinase C and casein kinase substrate in neurons 2): enables, IDA PMID:20188097
- Rbp2 (retinol binding protein 2, cellular): enables, IDA (has input 2-monoglyceride) PMID:32195347; IMP (has input 2-monoglyceride) PMID:32195347; IEA
- Inpp4b (inositol polyphosphate-4-phosphatase, type II): enables, IDA PMID:16631325
- Fabp1 (fatty acid binding protein 1, liver): enables, IDA (occurs in liver; has input monoacylglycerol) PMID:23658011; IDA (occurs in cytosol; has input monoacylglycerol) PMID:23658011; IEA
- Apoa1 (apolipoprotein A-I): enables, IDA PMID:8049247; IEA
- Unc119b (unc-119 lipid binding chaperone B): enables, ISS; IBA; IEA; ISO
- Casp4 (caspase 4, apoptosis-related cysteine peptidase): enables, IDA (part of defense response to bacterium; part of non-canonical inflammasome complex assembly; has input lipid A(4-)) PMID:25119034; IDA (part of non-canonical inflammasome complex assembly; has input lipid A(4-)) PMID:25119034; ISS (has input lipid A(4-)); ISO
- Apoh (apolipoprotein H): enables, ISO; IEA
- Pacsin3 (protein kinase C and casein kinase substrate in neurons 3): enables, IDA PMID:22573331; IEA; ISO
- Fis1 (fission, mitochondrial 1): enables, IBA; ISO
- Mbp (myelin basic protein): enables, EXP (has input ChEBI:78018) PMID:16420483; EXP PMID:22947219; ISO
- Rtn4 (reticulon 4): enables, EXP PMID:20351248
- Sprr2a3 (small proline-rich protein 2A3): enables, ISS
- Bad (BCL2-associated agonist of cell death): enables, ISS; ISO; IEA
- Spart (spartin): enables, ISS; ISO
- Bin3 (bridging integrator 3): contributes to, IBA
- Ltc4s (leukotriene C4 synthase): enables, IDA PMID:8706658; IEA; ISO PMID:8706658
- Unc119 (unc-119 lipid binding chaperone): enables, ISS; IBA; IEA; ISO
- Scarb1 (scavenger receptor class B, member 1): enables, IBA
- Cd36 (CD36 molecule): enables, IEA; ISO; ISS PMID:10772654
- Coq9 (coenzyme Q9): enables, IEA; ISS; IBA; ISO

Genes annotated directly: enables, IEA (67):
Apoc3, Rbp1, Fabp7, Fabp3, Bpifa6, Stard5, Crabp1, Stard3, Lbp, Apod, Stard10, Bpifb5, Bpifb2, Bpifa3, Pctp, Stard4, Trem2, Star, Osbpl5, Pdzd8, Esyt2, Fabp6, Fabp5, Crabp2, Bpifb9b,
Esyt1, Cert1, Stard13, Osbpl7, Osbp, Osbpl2, Mttp, Rbp7, Bpi, Osbpl11, Osbpl3, Bpifb3, Osbp2, Fyb1, Hspa8, Fabp2, Bpifb1, Pltp, Osbpl8, Esyt3, Dlc1, Bpifa1, Acot11, Stard7, Bpifb6,
Bpifc, Osbpl9, Bpifb4, Fabp4, Stard9, Osbpl1a, Stard8, Acot12, Stard6, Bpifa2, Bpifa5, Fabp12, Bpifb9a, Osbpl10, Fabp9, Pmp2, Osbpl6

Genes annotated directly: enables, ISS; IEA; ISO (6):
- Acbd6 (acyl-Coenzyme A binding domain containing 6)
- Bax (BCL2-associated X protein)
- Fer (FER tyrosine kinase)
- Gltp (glycolipid transfer protein)
- Ppard (peroxisome proliferator activator receptor delta)
- Sphk1 (sphingosine kinase 1)

Genes annotated directly: enables, IEA; ISO (23):
- Apol7c (apolipoprotein L 7c)
- Blnk (B cell linker)
- Mvb12b (multivesicular body subunit 12B)
- Apoe (apolipoprotein E)
- Apoa2 (apolipoprotein A-II)
- Dgka (diacylglycerol kinase, alpha)
- Apol7e (apolipoprotein L 7e)
- Apol7a (apolipoprotein L 7a)
- Apoa4 (apolipoprotein A-IV)
- Prlr (prolactin receptor)
- Adora2a (adenosine A2a receptor)
- Apol8 (apolipoprotein L 8)
- Apol9a (apolipoprotein L 9a)
- Apol10a (apolipoprotein L 10A)
- Twnk (twinkle mtDNA helicase)
- Dgkg (diacylglycerol kinase, gamma)
- Apol9b (apolipoprotein L 9b)
- Apoa5 (apolipoprotein A-V)
- Pex3 (peroxisomal biogenesis factor 3)
- Apoc2 (apolipoprotein C2)
- Snf8 (SNF8, ESCRT-II complex subunit, homolog (S. cerevisiae))
- Mvb12a (multivesicular body subunit 12A)
- Syt1 (synaptotagmin I)

Genes annotated directly: enables, ISO (24):
- Anxa1 (annexin A1)
- Anxa6 (annexin A6)
- Bin1 (bridging integrator 1)
- C3 (complement component 3)
- Cd4 (CD4 antigen)
- Cd55 (CD55 molecule, decay accelerating factor for complement)
- Cd55b (CD55 molecule, decay accelerating factor for complement B)
- Defb13 (defensin beta 13)
- Dgkb (diacylglycerol kinase, beta)
- Fermt3 (fermitin family member 3)
- Ghr (growth hormone receptor)
- Hck (Hck proto-oncogene, Src family tyrosine kinase)
- Hmgb2 (high mobility group box 2)
- Iapp (islet amyloid polypeptide)
- Lipc (lipase C, hepatic type)
- Plaat3 (phospholipase A and acyltransferase 3)
- Sh3gl2 (SH3-domain GRB2-like 2)
- Snap25 (synaptosomal-associated protein 25)
- Snca (synuclein, alpha)
- Sprr2d (small proline-rich protein 2D)
- Sprr2e (small proline-rich protein 2E)
- Sprr2i (small proline-rich protein 2I)
- Tardbp (TAR DNA binding protein)
- Vamp2 (vesicle-associated membrane protein 2)

Genes annotated directly: enables, IEA; IBA; ISO (4):
Apol11a, Apol11b, Apol10b, Apol7b
